# Isolated osteopoikilosis ORPHA:166119

Organism: Homo sapiens
Source: Enrichr library Orphanet Augmented 2021
Set type: genes associated with a disease
Resource: http://www.orphadata.org/

Genes (101):
IREB2, CCNT1, MYSM1, MON2, NUP153, SENP6, RBM12, DDX6, KDM5A, RNGTT, RBM15, RSBN1, AQR, BTAF1, SETX, PUM2, ATP11B, KLHL15, PHIP, PPP6R3, PAPOLG, EIF2AK3, USP37, EDRF1, RBM12B,
CEP120, SP3, CTDSPL2, INTS2, SCAF8, CHD1, ARFGEF1, LTN1, ZDHHC17, OSBPL8, PPP4R3A, RLIM, USP24, RBAK, DDX3X, UBA6, WASHC4, ZNF644, RANBP6, ZBTB11, LEMD3, TRIM33, SMC5, WAPL, RAPGEF6,
RBM27, SP4, TNKS2, PPP1R15B, RANBP2, SMCHD1, PDS5A, UBR1, CCNT2, CEP350, SPAST, ERCC6L2, TRPM7, DMXL1, KLHL11, SMARCA5, TAF2, XPO4, HELZ, EXOC8, NUFIP2, ZBTB33, ZBTB24, PCF11, PTAR1,
CDK13, UBR5, ZNF12, TRAPPC8, MED13, PIKFYVE, SCYL2, BCLAF1, NUP58, EPC2, ZNF654, USP38, HEATR5B, CAND1, PPP4R2, PHF3, ZNF92, RLF, ZNF805, TASOR, RIC1, YTHDC2, PIK3R4, MIER3, DHX15,
USP34
